# esophageal atresia/tracheoesophageal fistula

Organism: Homo sapiens
Source: Rat Genome Database disease ontology annotations
Evidence codes: IAGP association of genotype and phenotype; ISO sequence orthology; ISS sequence or structural similarity

A gastrointestinal system disease that is characterized by abnormal development of the esophagus and trachea where the upper esophagus does not connect (atresia) to the lower esophagus and stomach and may also include tracheoesophageal fistula where the esophagus and the trachea are abnormally connected which allows fluids from the esophagus to get into the airways and interfere with breathing.

Genes annotated directly (23):
- ADD1 (adducin 1): IAGP from ClinVar PMID:32641753
- ALX4 (ALX homeobox 4): IAGP from ClinVar PMID:19692347
- CDH23 (cadherin related 23): IAGP from ClinVar PMID:28492532
- CHD7 (chromodomain helicase DNA binding protein 7): IAGP from ClinVar PMID:16763960; IAGP from ClinVar PMID:17684005; IAGP from ClinVar PMID:25741868
- CTNNA3 (catenin alpha 3): IAGP PMID:35199045
- EP300 (EP300 lysine acetyltransferase): IAGP from ClinVar PMID:25741868
- GLI2 (GLI family zinc finger 2): ISO PMID:12947339
- HNF1B (HNF1 homeobox B): IAGP PMID:35199045
- ITSN1 (intersectin 1): IAGP from ClinVar PMID:32641753
- KIF1A (kinesin family member 1A): IAGP from ClinVar PMID:25741868
- KLHL17 (kelch like family member 17): IAGP from ClinVar PMID:32641753
- KMT2D (lysine methyltransferase 2D): IAGP from ClinVar
- LOXHD1 (lipoxygenase homology PLAT domains 1): IAGP from ClinVar PMID:24033266
- MYCN (MYCN proto-oncogene, bHLH transcription factor): IAGP from ClinVar PMID:15821734
- NOG (noggin): ISO PMID:17260385; ISS from MouseDO
- OGT (O-linked N-acetylglucosamine (GlcNAc) transferase): IAGP from ClinVar PMID:25741868
- PAX3 (paired box 3): IAGP from ClinVar PMID:20127975
- POLR2B (RNA polymerase II subunit B): IAGP from ClinVar PMID:32641753
- SCLT1 (sodium channel and clathrin linker 1): IAGP from ClinVar PMID:25741868
- SHH (sonic hedgehog signaling molecule): ISO PMID:25003913
- SMAD6 (SMAD family member 6): IAGP from ClinVar PMID:28492532
- TCF4 (transcription factor 4): IAGP from ClinVar PMID:16199547
- TLR9 (toll like receptor 9): IAGP from ClinVar PMID:32641753

Identifier: DOID:0080171
Synonyms: Ea-Tef; esophageal atresia and/or tracheoesophageal fistula; esophageal atresia with or without tracheoesophageal fistula; tracheoesophageal fistula with or without esohageal atresia
Parent terms: is a esophageal atresia; is a Tracheoesophageal Fistula
